Organism: Bos taurus
Source: Gene Ontology annotations
Aspect: biological process
Evidence codes: IBA biological aspect of ancestor; IEA electronic annotation; ISS sequence or structural similarity

Genes annotated directly (8):
- UQCC2 (ubiquinol-cytochrome c reductase complex assembly factor 2): involved in, ISS; IEA
- TACO1 (translational activator of cytochrome c oxidase I): involved in, IBA; IEA
- C1QBP (complement C1q binding protein): involved in, ISS
- NFAT5 (nuclear factor of activated T cells 5): involved in, IEA
- COA3 (cytochrome c oxidase assembly factor 3): involved in, ISS; IEA
- RMND1 (required for meiotic nuclear division 1 homolog): involved in, IBA; IEA
- NGRN (neugrin, neurite outgrowth associated): involved in, ISS
- TRUB2 (TruB pseudouridine synthase family member 2): involved in, IEA

Genes annotated directly: involved in, IEA; ISS (5):
- MPV17L2 (MPV17 mitochondrial inner membrane protein like 2)
- SLC6A6 (solute carrier family 6 member 6)
- RPUSD3 (RNA pseudouridine synthase D3)
- FASTKD3 (FAST kinase domains 3)
- RPUSD4 (RNA pseudouridine synthase D4)

GO term: positive regulation of mitochondrial translation
Any process that activates or increases the frequency, rate or extent of the chemical reactions and pathways resulting in the formation of proteins by the translation of mRNA in a mitochondrion.
Identifier: GO:0070131
Synonyms: positive regulation of mitochondrial protein anabolism; positive regulation of mitochondrial protein biosynthesis; positive regulation of mitochondrial protein formation; positive regulation of mitochondrial protein synthesis
Parent terms: is a positive regulation of translation; is a regulation of mitochondrial translation
Regulates: positively regulates mitochondrial translation
